Organism: Homo sapiens
Source: Enrichr library Rare Diseases AutoRIF ARCHS4 Predictions
Set type: genes associated with a disease
Resource: https://amp.pharm.mssm.edu/geneshot/

Genes (200):
CYP2C9, SLC38A3, PAH, F13B, APOC2, HP, C2, ASPA, GJB1, VTN, LECT2, GLYAT, HSD17B13, HPD, C4BPA, HRG, SLC28A1, CYP3A4, CYP4F2, MBL2, AP002962.1, FOXL2NB, FGB, CYP2C8, F12,
KLKB1, ANGPTL3, NR1I3, APOA5, CPB2, ALDH8A1, SDS, UROC1, SAA4, ADH1A, RGN, HPN, UGT1A1, CYP7A1, ABCC6, ABCB11, CYP3A5, AADAC, TMPRSS6, CYB5A, GBP7, UGT2B7, APOF, ALB, LEAP2,
C9, SEC16B, PIPOX, ORM2, RP11-400G3.5, AMBP, NR1I2, RBP4, EHHADH, MAT1A, GCGR, HABP2, CFHR2, BHMT2, C8B, SHMT1, CYP2A6, C5, SERPINC1, FGGY, PBLD, ABCG5, PLA2G12B, EPHX2, UGT2B15,
HPX, SARDH, AKR1C4, AKR7L, CYP4A22, CYP2B6, CYP4A11, CPN2, ARG1, MTTP, CYP2C18, CCL16, F11, GCKR, A1BG, BHMT, KNG1, HAAO, CFHR3, SULT2A1, SLC25A47, HGFAC, DMGDH, ACSM2B, SLC2A2,
GC, FTCD, UGT1A9, PCK2, HSD17B2, TDO2, ADH1C, RDH16, TTPA, ITIH4, AFM, SRD5A1, GLYCTK, C4BPB, INHBC, GLYATL1, ADH4, PON1, NAT2, UGT1A4, ABCB4, PON3, AGXT, APCS, MASP2,
SLC10A1, GYS2, UGT2B4, ITIH3, TAT, ORM1, CFHR1, FETUB, ITIH1, FGL1, CYP2D6, RP4-608O15.3, HAO1, UPB1, DNAJC22, HAO2, CYP2E1, FMO5, PLGLB2, SERPINA1, LPA, ENTPD5, C6, ALDH1L1, APOH,
SERPINA10, PRODH2, SLC27A5, UGT2B10, ACOT12, BAAT, DPYS, F7, PLG, ACOX2, HSD17B6, SLC22A1, HYAL1, CYP8B1, CFHR5, SERPINA4, APOC1, ADH6, F2, APOC4, C8A, CYP4F11, FGA, FMO3, HPR,
MTND4P20, HNF4A, C3P1, SLC22A10, ABCG8, APOC4-APOC2, A1CF, CYP1A2, NR1H4, ACSM2A, F9, CMBL, CCDC122, APOC3, SERPIND1, ANG, PROC, AGXT2, G6PC1, ASGR2, ACSM5, KHK, MYORG, SLC22A7, SLCO1B1

Gene set: Exogenous ochronosis
